Organism: Sus scrofa
Source: Gene Ontology annotations
Aspect: molecular function
Evidence codes: IBA biological aspect of ancestor; IEA electronic annotation

Genes annotated directly (2):
- COLGALT2: enables, IBA
- COLGALT1: enables, IEA; IBA

Shown not to apply (1):
- CERCAM (cerebral endothelial cell adhesion molecule): enables, IBA

GO term: procollagen galactosyltransferase activity
Catalysis of the reaction: UDP-galactose + procollagen 5-hydroxy-L-lysine = UDP + procollagen 5-(D-galactosyloxy)-L-lysine.
Identifier: GO:0050211
Parent terms: is a UDP-galactosyltransferase activity; is a catalytic activity, acting on a protein
